Organism: Drosophila melanogaster
Source: Gene Ontology annotations
Aspect: molecular function
Evidence codes: IBA biological aspect of ancestor

Genes annotated directly (1):
- CG44249 (uncharacterized protein): enables, IBA

GO term: U12 snRNA binding
Binding to a U12 small nuclear RNA (U12 snRNA).
Identifier: GO:0030626
Parent terms: is a snRNA binding
